MP_DECREASED_CIRCULATING_PITUITARY_HORMONE_LEVEL
Mus musculus, MSigDB 2026.2.Mm, Mammalian Phenotype Ontology

less than expected concentration of any of the pituitary hormones found in the blood

Exact source: MP:0005118

Members (83):
Mark2, Crebrf, Trpc5, Ptger3, Lif, Lep, Nr3c1, Ube2q1, Lhcgr, Gnrh1, Igsf1, Pgr, Vgf, Pcsk1, Gnrhr, Prl, Usp26, Fshb, Nr1h3, Igf1, Tac2, Phf6, Serp1, Npepps, Tacr3,
Tbx19, Six6, Amh, Socs2, Esr1, Pou1f1, Trhr, Cga, Vip, Crtc1, Chd7, Cdk4, Cpe, Drd2, Sod1, Tacr2, Hmx3, Mboat4, Nos1, Npc1, Sst, Lats1, Foxn1, Adcyap1, Inha,
Irs2, Slc30a10, Pax6, Kiss1r, Lhx3, Pde8b, Sirt1, Fgf21, Clock, Pomc, Trh, Nhlh2, Acvr2a, Mir205, Ar, Brs3, Dio3, Ghrhr, Lin28a, Prop1, Mir205hg, Rims2, Ddx20, Ghr, Ptger1,
Tnfaip3, Ggt1, Jund, Cort, a, Ntrk2, Avpr1b, Otx2
